# GO0014898 cardiac muscle hypertrophy in response to stress

Organism: Mus musculus
Source: miEAA, miRWalk GO mature

microRNAs (8):
mmu-miR-190a-5p, mmu-miR-1a-3p, mmu-miR-223-3p, mmu-miR-24-3p, mmu-miR-26a-5p, mmu-miR-27b-3p, mmu-miR-297a-5p, mmu-miR-34b-5p
